PRR5L (Homo sapiens): relations recorded in curated interaction databases

PRR5L interacts with APEX1 (BioGRID) [PMID 28986522]; CCDC91 (IntAct/BioGRID) [PMID 32296183]; EFHC1 (IntAct/BioGRID) [PMID 32296183]; FHL2 (IntAct/BioGRID) [PMID 32296183]; FHL3 (IntAct/BioGRID) [PMID 32296183]; HSF2BP (IntAct/BioGRID) [PMID 32296183]; KANK2 (IntAct/BioGRID) [PMID 32296183]; MAD2L2 (IntAct/BioGRID) [PMID 32296183]; MAPKAP1 (IntAct/BioGRID) [PMID 17461779, 18030348]; MISP (IntAct/BioGRID) [PMID 32296183]; MLH1 (IntAct/BioGRID) [PMID 32296183]; MLST8 (IntAct) [PMID 17461779]; MORN3 (IntAct/BioGRID) [PMID 32296183]; MTOR (IntAct/BioGRID) [PMID 17461779, 18030348]; PHAF1 (IntAct/BioGRID) [PMID 32296183]; PLEKHM1 (IntAct/BioGRID) [PMID 33452816]; RICTOR (IntAct/BioGRID) [PMID 17461779, 18030348, 18505677, 21964062, 35973513]; SCNM1 (IntAct/BioGRID) [PMID 32296183]; USP2 (IntAct/BioGRID) [PMID 32296183]; ZFP36 (BioGRID) [PMID 21964062]; ZMYND12 (IntAct/BioGRID) [PMID 32296183].